Organism: Mus musculus
Source: miEAA, miRWalk GO mature

microRNAs (7):
mmu-miR-30e-5p, mmu-miR-340-5p, mmu-miR-17-5p, mmu-miR-19b-3p, mmu-miR-425-5p, mmu-miR-9-5p, mmu-miR-190a-5p

microRNA set: GO0050780 dopamine receptor binding
